chaperone-mediated protein complex assembly
Aspergillus nidulans FGSC A4, Gene Ontology annotations

The aggregation, arrangement and bonding together of a set of components to form a protein complex, mediated by chaperone molecules that do not form part of the finished complex.

Identifier: GO:0051131
Synonyms: cellular chaperone-mediated protein complex assembly; protein complex assembly, multichaperone pathway
Parent terms: is a protein-containing complex assembly
Aspect: biological process
Evidence codes: IBA biological aspect of ancestor; IEA electronic annotation

Genes annotated directly (5):
- ANIA_02731 (type I HSP40 co-chaperone YDJ1): involved in, IEA
- hsp60 (chaperone ATPase hsp60): involved in, IEA
- wos2 (Hsp90 cochaperone SBA1): involved in, IBA
- pim1: involved in, IEA
- ANIA_06593 (uncharacterized protein): involved in, IBA
